Gene list: TG(20:1(11Z)/o-18:0/20:2n6)
Species: Homo sapiens
Database: Harmonizome dataset HMDB Metabolites of Enzymes
Link: http://www.hmdb.ca/metabolites/HMDB50857
Set type: metabolite
Association: protein-metabolite associations by manual literature curation
Measurement: association by literature curation

Genes (34):
LPL PNPLA4 CPT2 PNLIP PNLIPRP1 DGAT1 MTTP CETP MOGAT1 P4HB LIPC APOC3 MOGAT2 APOA1 SLC27A1 LIPA DGAT2 PNLIPRP2 CPT1A APOA4 CES1 APOE PNPLA3 PLB1 CD36
LIPE MGLL MOGAT3 LIPF LIPG CEL CPT1B APOB APOA5
